Organism: Rattus norvegicus
Source: Gene Ontology annotations
Aspect: biological process
Evidence codes: IDA direct assay; IMP mutant phenotype; ISO sequence orthology; ISS sequence or structural similarity

Genes annotated directly (3):
- Cadps (calcium dependent secretion activator): involved in, IMP PMID:30893606
- Unc13a (unc-13 homolog A): involved in, IDA PMID:31467284; ISS; ISO
- Unc13b (unc-13 homolog B): involved in, ISS; ISO

Further genes annotated to more specific terms (7):
- Rims1 (regulating synaptic membrane exocytosis 1)
- Snap25 (synaptosome associated protein 25)
- Stxbp1 (syntaxin binding protein 1)
- Stxbp2 (syntaxin binding protein 2)
- Stxbp3 (syntaxin binding protein 3)
- Syt10 (synaptotagmin 10)
- Syt6 (synaptotagmin 6)

GO term: neuronal dense core vesicle exocytosis
The secretion of molecules (e.g. neuropeptides, insulin-related peptides or neuromodulators such as serotonin and dopamine) contained within a neuronal dense core vesicle by fusion of the granule with the plasma membrane of a neuron in response to increased cytosolic calcium levels.
Identifier: GO:0099011
Parent terms: is a dense core granule exocytosis
Child terms with annotated genes: presynaptic dense core vesicle exocytosis (7); postsynaptic dense core vesicle exocytosis (1)
